Organism: Homo sapiens
Source: Harmonizome dataset DepMap CRISPR Gene Dependency
Set type: cell line
Association: gene-cell line associations by sensitivity of cell line to gene knockdown
Measurement: relative cell proliferation

Genes (777):
ZNF521, CRELD1, PCGF3, ETNPPL, UPRT, SMAD9, IRX5, ADI1, TSNARE1, LAPTM4A, GALNTL6, KLK4, HOXA2, GARRE1, PRSS48, PCDHGA6, ZDHHC23, ACOT7, STRIP2, PTGIR, BCO2, MEAK7, USP6, MEIS1, ANGPT2,
GRINA, ZGRF1, KCNJ3, NIPAL2, IRS4, PXDC1, LRRC17, CDH11, BST1, DOK2, EBF3, LIMK1, KRTAP10-8, GJC1, TMEM260, ACVR2B, BRSK2, TJP1, GARIN3, HAT1, DVL2, UMODL1, NICOL1, CA6, KDM7A,
TUBB2A, ZYG11A, RAD54L, GSK3A, SSH1, BRD9, BICRA, REPIN1, CHST4, KLF13, HELZ2, CD27, CD6, PTPRM, GLOD4, GRM7, S100A16, JAM3, DPF1, RAB4A, ZCWPW2, PCDHGB3, UST, HOXA6, EDIL3,
C18orf63, OTUD6B, SIK1, SUGCT, SIGLECL1, DRC11, RASGRF2, MYSM1, FANK1, WNT5A, THRB, GSK3B, CPLANE1, SOWAHA, RNASET2, FYB1, UBE2E1, BOLL, RPS6KA2, SPATA33, GCNT2, MCAT, MOK, SIGLEC15, ZNF425,
TMEM139, HOXD4, GARIN1A, BCL9L, OR2AT4, BACE1, ART3, FKBP4, ARL6IP6, CASP1, KIFC2, AGO3, CIROZ, RING1, GXYLT2, DCHS2, GSX1, ZNF596, DLK1, SAMD4A, ADM, THYN1, CGGBP1, SH3GL3, ZNF25,
BMPR2, PEPD, TFF3, DNAJB7, EMC10, GSDMD, HIBADH, WDR54, TRPA1, KLHL34, LRP2, ATF7IP2, C5orf47, MAN1A2, PPP3R2, BMP5, SERHL2, ZNF138, PRDM14, OR5AU1, SS18, MRAS, GAD1, TRIM5, OTOF,
KCNG3, HABP4, CARD6, ZNF284, CUZD1, INO80E, THOP1, SEPTIN10, P2RX4, CD9, GALNT15, AEBP2, HNRNPLL, KRT12, IQSEC1, ENPP6, OGG1, BICD2, TMEM190, EML6, MEOX2, SEC14L4, TTLL2, PARP3, ACTN2,
C8orf88, H3C10, LGALS7B, EPN2, SFR1, LNX2, MESP2, C1QTNF5, GNG10, KIF21B, GCNT3, RAD18, SLC4A3, MKX, APOA5, CDK2AP1, SIAH1, MTFP1, BORCS5, SWI5, CAPN15, ZUP1, OR8B4, DEAF1, FAM219A,
TSSK1B, NALF2, SNTN, GRIN3B, TSNAX, FAM234A, GABRP, CALML5, TMEM9B, CRH, ZNF646, ZFHX4, SIGLEC10, ANXA11, NFKB2, GAL3ST4, DEPTOR, ZNF200, SMDT1, TRMT1, AIMP2, MRPL1, H3C12, CYP2E1, TMEM276,
TRAPPC10, TMEM132A, SPACA4, MICALL1, VN1R4, MYCBP, ZNF250, SGPL1, GNG3, AKR1C4, NGRN, ABHD1, DMBT1, CENPF, SLC22A16, GZMA, C15orf40, PLXNC1, EEF1D, CABP7, PIAS1, NEDD4, RMND1, EDNRB, LRWD1,
FGD4, ZNF862, DNAAF5, FGF11, CLCN6, DTNBP1, MAFK, CPNE5, GALC, LRGUK, PCDHA11, ARL8B, CMBL, COQ7, RASD2, FAM221A, LHFPL5, OR5M11, RIMKLB, KLB, PTPRU, ZNF768, H4C7, GREM2, ERCC1,
ZBED4, ANTKMT, PGM5, GON7, CCL4, TJP3, RASL12, KRT83, AVEN, STK17A, RRP8, LAT2, YIPF2, CHD1L, XRCC1, EBI3, ZNF227, NPPA, DLEC1, ADCK2, CPLANE2, TFPT, FAM228A, SLC18A3, SIMC1,
EIF4H, BMI1, TULP2, AGMAT, OR2T12, RFLNA, IRX3, LZTS1, MARCHF1, SIVA1, RPUSD3, RHBDD1, MRM3, CYTH2, CCNP, ZNF449, CES2, EXT2, TASP1, CALCA, IYD, GRM1, PRTN3, PDE1C, REXO2,
NTF3, GPATCH3, P2RX7, OR6K2, PDE6B, RNF212, SUPT20H, RPS6KL1, AOC3, ARHGEF33, DIPK1B, LGALS14, TCF7L1, DOLPP1, IER3, EXOC3L1, ZMYM4, CRACR2B, PSME2, SEC14L5, TBX4, FEZ2, MORN3, NUPR2, TMEM38B,
CHRAC1, PIGS, MB, SETX, MTG1, RHOBTB3, CAPNS1, WDR93, BNIP3, H2BC17, SFT2D2, CCDC15, PARN, ZNF384, PDGFRA, SNAP47, PARPBP, NUB1, FUNDC1, DAPK2, DCST2, SLC37A2, FBXO36, TACR1, ATOH1,
AGBL5, CLCNKA, FAXC, FCRL4, FCGRT, NFATC2IP, ATP9A, VAX1, ADGRG7, RNF2, TNMD, MND1, ZNF639, ZNRF2, APIP, FOXRED1, DMAC1, TMEM254, SPRING1, ARL4D, BTBD7, TNFRSF4, TANC1, SLC22A2, NTAN1,
LARP1, CYLD, TYMP, UNC5CL, BRDT, KDM4E, HROB, RAB3D, TMEM50A, OR4F6, HOXD11, RNASEH2B, CCDC166, LRIG1, ACVR1B, SMCHD1, DIRAS1, CTNNB1, TCF21, PON2, SLC35A4, IP6K2, CAMKK1, TOX, CHD9,
GYPE, PHC3, NDUFS3, CYP4F22, PIP4P1, GRSF1, PCDHGC3, KCNV1, TNFAIP2, PRR15L, CES4A, IGSF3, GABRD, TAF4, KANK4, KCNV2, CCND2, HPF1, RAD51B, LEMD1, NT5C3A, PRKCZ, FCRL6, IGFBP4, USP40,
PRX, FGF7, ITGB2, CA2, MSI1, CIP2A, SLCO5A1, MLLT3, ARRDC5, GLI4, FLYWCH1, TM4SF1, NEURL2, MTRFR, HOXA9, INVS, CFAP95, ZFP1, PSD, EPB41, ZNG1A, TFAP2C, CPNE6, GYPA, ZDHHC7,
CCDC136, MAK, SPAG8, CPA2, PRKAG3, ADAMTS2, NUMBL, PGP, SLC4A10, SSX5, POLK, ARHGEF5, UGT2B11, CTDSPL2, FAAP100, TMEM184C, CPXM2, PTCRA, ANP32D, SNTB2, CCSAP, KAT2A, ESPNL, ELF4, KLHL27,
AP1S3, LRP1B, CIMAP3, NXPH4, MAP10, PIGV, ZDHHC8, MAF, CARS2, C1QTNF4, MVB12A, ADRM1, SNAI2, BRPF1, PPM1D, TRIM40, KMT2B, ZZEF1, SLC35F1, PKDREJ, RHOF, CEBPD, IGFBP5, C1orf87, PDE12,
TBC1D10C, OCLN, PAIP2, NPB, CD3G, RGS13, MED25, USP3, KRT7, H3C11, MTHFS, CPNE3, NAGLU, TTYH2, TCF24, SMARCD1, GIGYF1, KHDRBS1, MTRES1, UNKL, ABCB10, CCDC63, CHIT1, MPPED2, NOA1,
TLE1, ZSCAN16, TIMMDC1, H2BC10, RRAGB, OXSM, MKRN1, SLC27A1, ZNF181, TERF2IP, SIRT2, HOXB3, SMIM10, CYP2B6, TTL, BPNT1, ZBTB33, MYBPC2, ZNF585A, SLC4A1AP, HSPA14, BRD1, PGLS, CD109, LIG4,
AHRR, TADA1, CMC1, MORF4L2, NRBP2, HCN2, MSRB3, ADCY3, SUMF1, ENDOV, NWD1, QSOX1, EED, CRX, KCNC1, AJM1, AMZ1, UBE2O, AFAP1, GNAI3, DNAH10, FBXO43, HOXC9, GATB, MRPS30,
C2CD2L, RAD54L2, CCP110, PWWP2A, SPSB3, ZNF354B, PET117, ZNF324B, ARF3, CD14, ZSWIM8, NEUROG3, PPIH, RNF183, POLG, HOXC11, ZSCAN5A, DMRTC2, SLC25A27, TMEM242, NECTIN2, FREM1, CPAMD8, TSTD1, NDUFA1,
HIGD2A, NDUFV2, PNPLA5, RHCG, H3C3, CSKMT, H4C5, ASB8, NDUFC1, KDM2B, NPAS3, LST1, ARRB1, PREP, BMPR1A, SIGLEC12, CASKIN1, IL18, PFN2, C11orf42, KRABD2, WDR4, SCRT1, H1-8, DEGS2,
HS6ST3, GLI3, CIC, FRMD8, ZC3H12C, ARMC5, CAPN9, XTBD1, SLC30A9, HNRNPA3, FUT5, FSCN1, ST6GALNAC2, ETFRF1, TNN, LHX3, UBQLN2, UBXN7, MIGA1, A4GALT, TSACC, ERO1A, H3C1, OSCAR, TMEM38A,
ASB1, PLK3, LILRA4, LSM14B, CIMAP1C, NSMCE4A, DNAJC16, RDH10, GP1BA, CHCHD3, CCDC74B, MRM2, TSLIG3B, MPV17L2, ERCC6, FLT3, DPH6, GPR87, IRX4, SULT6B1, AFDN, STAT5B, MKI67, ACD, MRPL54,
MZF1, AGMO, ARID4A, TGM1, NIPSNAP3B, HSD17B12, MGST2, MRPL40, S100A11, AGBL3, H2AJ, ULBP1, CSPP1, CNTNAP1, SLC22A23, OR4D11, NAA30, CA14, ZNF777, S100P, AKAP8L, MRPL51, ZNF230, ALDOB, TMC4,
ABHD11, OTUB1, UACA, SRR, PILRA, HOATZ, OSBPL10, GLB1L, FAM3A, C11orf71, DRAP1, KCNA6, TADA2B, FETUB, KLHL3, KRT85, MAPK15, NDUFB11, SLC35F6, RNF103, PLAGL2, KRTAP10-1, ALDH1L1, DARS2, DNM1,
EEF2K, ULK3, ELF2, H3C7, COPS9, C3orf38, SLC12A7, WIPI2, SACS, OFD1, SUCLG2, ARMH1, CLEC18B, KRT20, CDON, ECSIT, POMT2, CALCB, COQ8B, EVX2, METTL13, TOMM70, MTFMT, ECE1, R3HCC1L,
TRAF4, SGSH

Gene set: SYO1
Link: https://depmap.org/portal/cell_line/ACH-001275
